phagocytosis
Bos taurus, Gene Ontology annotations

A vesicle-mediated transport process that results in the engulfment of external particulate material by phagocytes and their delivery to the lysosome. The particles are initially contained within phagocytic vacuoles (phagosomes), which then fuse with primary lysosomes to effect digestion of the particles.

Identifier: GO:0006909
Parent terms: is a endocytosis
Child terms with annotated genes: phagolysosome assembly (10); phagocytosis, recognition (4); phagocytosis, engulfment (17); Fc-gamma receptor signaling pathway involved in phagocytosis (2); apoptotic cell clearance (18)
Aspect: biological process
Evidence codes: IBA biological aspect of ancestor; IEA electronic annotation; ISS sequence or structural similarity

Genes annotated directly (6):
- LTAP1 (lipid transport auxiliary protein 1): involved in, IBA; IEA; ISS
- MERTK (MER proto-oncogene, tyrosine kinase): involved in, IBA; IEA
- ANXA1 (annexin A1): involved in, IBA; IEA; ISS
- MESD (mesoderm development LRP chaperone): involved in, IEA; ISS
- LRP1 (LDL receptor related protein 1): involved in, IBA; IEA
- LEP (leptin): involved in, IEA; ISS

Genes annotated directly: involved in, IEA (14):
A0AAA9TVE3, ABL1, AGER, AXL, CORO1A, LDLR, LEPR, NCF2, NCF4, PECAM1, RAB11FIP2, TICAM2, TM9SF4, TREM2

Genes annotated directly: involved in, IBA (4):
ANXA11, JMJD6, MST1R, TYRO3

Further genes annotated to more specific terms (40):
ADGRB1, AIF1, ALOX15, ARHGAP12, ARHGAP25, ARL8B, CDC42, CLCN2, CLEC7A, CLN3, COLEC12, DNASE2, FCGR1A, GAS6, GSN, HMGB1, IFNG, ITGAV, MYH9, MYO1G, NR1H3, PIKFYVE, RAB20, RAB34, RAB39A,
RAB7A, RAB7B, RAC1, SCARB1, SH3BP1, TGM2, THBS1, TIMD4, TMEM175, TYROBP, VAMP7, XKR4, XKR6, XKR7, XKR8
